Organism: Homo sapiens
Source: miEAA, NPInter mature

microRNAs (6):
hsa-miR-10a-3p, hsa-miR-10b-3p, hsa-miR-141-3p, hsa-miR-200a-5p, hsa-miR-425-5p, hsa-miR-486-3p

microRNA set: RP11-1379J22.5
